GO term: monoacylglycerol catabolic process
Species: Caenorhabditis elegans
Database: Gene Ontology annotations
Description: The chemical reactions and pathways resulting in the breakdown of monoacylglycerol, any ester of glycerol in which any one of its hydroxyl groups has been acylated with a fatty acid, the other being non-esterified.
Identifier: GO:0052651
Synonyms: monoacylglycerol breakdown; monoacylglycerol catabolism; monoacylglycerol degradation
Parent terms: is a monoacylglycerol metabolic process; is a acylglycerol catabolic process
Aspect: biological process
Evidence codes: IBA biological aspect of ancestor

Genes annotated directly (2):
- abhd-12 (Serine aminopeptidase S33 domain-containing protein): involved in, IBA
- F37A4.1 (alpha/beta hydrolase): involved in, IBA
